Transcription factor: PAX8 (paired box 8)
Species: Homo sapiens
Database: DoRothEA
Confidence scale: A (highest, curated) to E (lowest, predicted from motifs or co-expression)

Confidence A, negative mode of regulation (3):
TG TP53 TSHR

Confidence A, positive mode of regulation (8):
- BCL2 (BCL2 apoptosis regulator)
- E2F1 (E2F transcription factor 1)
- GATA3 (GATA binding protein 3)
- NCAM1 (neural cell adhesion molecule 1)
- SLC5A5 (solute carrier family 5 member 5)
- TERT (telomerase reverse transcriptase)
- TPO (thyroid peroxidase)
- WT1 (WT1 transcription factor)
